Organism: Homo sapiens
Source: Harmonizome dataset GO Biological Process Annotations
Set type: biological process
Association: gene-biological process associations from curated gene annotations
Measurement: association by literature curation

Genes (103):
- GPR65 (G protein-coupled receptor 65)
- VIPR2 (vasoactive intestinal peptide receptor 2)
- ADCYAP1 (adenylate cyclase activating polypeptide 1)
- GHRH (growth hormone releasing hormone)
- CALCR (calcitonin receptor)
- MC1R (melanocortin 1 receptor)
- AKAP12 (A-kinase anchoring protein 12)
- RXFP2 (relaxin family peptide receptor 2)
- GPR161 (G protein-coupled receptor 161)
- GUCA2A (guanylate cyclase activator 2A)
- TAAR6 (trace amine associated receptor 6)
- AVPR2 (arginine vasopressin receptor 2)
- ACR (acrosin)
- GUCY1A2 (guanylate cyclase 1 soluble subunit alpha 2)
- TAAR8 (trace amine associated receptor 8)
- CHRM1 (cholinergic receptor muscarinic 1)
- CALCRL (calcitonin receptor like receptor)
- GHRHR (growth hormone releasing hormone receptor)
- ADORA2B (adenosine A2b receptor)
- ADRB3 (adrenoceptor beta 3)
- PTGIR (prostaglandin I2 receptor)
- TAAR1 (trace amine associated receptor 1)
- NPR1 (natriuretic peptide receptor 1)
- OSTN (osteocrin)
- RLN2 (relaxin 2)
- ADORA3 (adenosine A3 receptor)
- ADM (adrenomedullin)
- MC2R (melanocortin 2 receptor)
- FSHR (follicle stimulating hormone receptor)
- CHRM3 (cholinergic receptor muscarinic 3)
- ADCY7 (adenylate cyclase 7)
- CHRM4 (cholinergic receptor muscarinic 4)
- NTRK1 (neurotrophic receptor tyrosine kinase 1)
- GUCA1B (guanylate cyclase activator 1B)
- GCG (glucagon)
- GLP1R (glucagon like peptide 1 receptor)
- CAP1 (cyclase associated actin cytoskeleton regulatory protein 1)
- HRH4 (histamine receptor H4)
- UCN (urocortin)
- TSHR (thyroid stimulating hormone receptor)
- GPR21 (G protein-coupled receptor 21)
- MC3R (melanocortin 3 receptor)
- DRD1 (dopamine receptor D1)
- RCVRN (recoverin)
- EDNRA (endothelin receptor type A)
- NOS3 (nitric oxide synthase 3)
- NPPC (natriuretic peptide C)
- GUCY1A1 (guanylate cyclase 1 soluble subunit alpha 1)
- P2RY11 (purinergic receptor P2Y11)
- NTRK2 (neurotrophic receptor tyrosine kinase 2)
- HRH3 (histamine receptor H3)
- CRH (corticotropin releasing hormone)
- NOS2 (nitric oxide synthase 2)
- AVP (arginine vasopressin)
- CHRM5 (cholinergic receptor muscarinic 5)
- CHRM2 (cholinergic receptor muscarinic 2)
- GPER1 (G protein-coupled estrogen receptor 1)
- GUCA1A (guanylate cyclase activator 1A)
- PINK1 (PTEN induced kinase 1)
- GIPR (gastric inhibitory polypeptide receptor)
- APOE (apolipoprotein E)
- CALCA (calcitonin related polypeptide alpha)
- TAAR2 (trace amine associated receptor 2)
- MRAP (melanocortin 2 receptor accessory protein)
- AKAP5 (A-kinase anchoring protein 5)
- DRD4 (dopamine receptor D4)
- NOS1 (nitric oxide synthase 1)
- MTNR1A (melatonin receptor 1A)
- PRKCA (protein kinase C alpha)
- ADORA2A (adenosine A2a receptor)
- RAMP2 (receptor activity modifying protein 2)
- ADCYAP1R1 (ADCYAP receptor type I)
- PID1 (phosphotyrosine interaction domain containing 1)
- MC4R (melanocortin 4 receptor)
- INSL3 (insulin like 3)
- PTH (parathyroid hormone)
- RAF1 (Raf-1 proto-oncogene, serine/threonine kinase)
- PPARGC1A (PPARG coactivator 1 alpha)
- HRH1 (histamine receptor H1)
- GUCA1C (guanylate cyclase activator 1C)
- RAMP1 (receptor activity modifying protein 1)
- GPR52 (G protein-coupled receptor 52)
- PTHLH (parathyroid hormone like hormone)
- GSK3A (glycogen synthase kinase 3 alpha)
- TIMP2 (TIMP metallopeptidase inhibitor 2)
- LHCGR (luteinizing hormone/choriogonadotropin receptor)
- ADRB2 (adrenoceptor beta 2)
- NF1 (neurofibromin 1)
- CRHR1 (corticotropin releasing hormone receptor 1)
- ADRB1 (adrenoceptor beta 1)
- RUNDC3A (RUN domain containing 3A)
- GUCA2B (guanylate cyclase activator 2B)
- TAAR5 (trace amine associated receptor 5)
- ABCA1 (ATP binding cassette subfamily A member 1)
- HRH2 (histamine receptor H2)
- HTR4 (5-hydroxytryptamine receptor 4)
- MRAP2 (melanocortin 2 receptor accessory protein 2)
- VIP (vasoactive intestinal peptide)
- GNAL (G protein subunit alpha L)
- DRD3 (dopamine receptor D3)
- CAP2 (cyclase associated actin cytoskeleton regulatory protein 2)
- MC5R (melanocortin 5 receptor)
- DRD5 (dopamine receptor D5)

Gene list: positive regulation of purine nucleotide biosynthetic process
Any process that activates or increases the frequency, rate or extent of purine nucleotide biosynthetic processes. (Gene Ontology, GO_1900373)
Link: http://amigo.geneontology.org/amigo/term/GO:1900373
